# RP11-70L8.4

Organism: Homo sapiens
Source: miEAA, NPInter mature

microRNAs (10):
hsa-miR-103a-2-5p, hsa-miR-133b, hsa-miR-139-3p, hsa-miR-188-3p, hsa-miR-204-3p, hsa-miR-211-3p, hsa-miR-221-3p, hsa-miR-29a-5p, hsa-miR-29b-2-5p, hsa-miR-6866-3p
